Organism: Danio rerio
Source: Gene Ontology annotations
Aspect: cellular component
Evidence codes: IBA biological aspect of ancestor

Genes annotated directly (2):
- casq1a (calsequestrin 1a): is active in, IBA
- casq1b (calsequestrin 1b): is active in, IBA

GO term: terminal cisterna
The portion of sarcoplasmic reticulum devoted to calcium ion storage and calcium ion release.
Identifier: GO:0014802
Parent terms: is a endoplasmic reticulum subcompartment; part of sarcoplasmic reticulum
